GAD Gene-Disease Associations
Organism: Homo sapiens
Source: Harmonizome
Gene-disease associations curated from genetic association studies

## glucosephosphate dehydrogenase deficiency; hyperbilirubinemia, neonatal
disease cluster belonging to disease group unknown (Genetic Association Database)
Genes: G6PD, SLCO1B1, SLCO6A1, UGT1A1

## platelet alpha2 beta1 density
disease cluster belonging to disease group metabolic (Genetic Association Database)
Genes: ITGA2

## chronic pancreatitis
A chronic form of pancreatitis. (Human Phenotype Ontology, HP_0006280)
Genes: PRSS1, SPINK1

## encephalitis, herpes simplex; herpes encephalitis
disease cluster belonging to disease group infection (Genetic Association Database)
Genes: APOE

## alveolar bone loss; coronary disease; diabetes complications; periodontitis; tooth loss
disease cluster belonging to disease group unknown (Genetic Association Database)
Genes: IL1A, IL1B, IL1RN

## cerebral hemorrhage; cerebral hemorrhages; memory disorders
disease cluster belonging to disease group cardiovascular (Genetic Association Database)
Genes: APOE

## diabetes mellitus; hypertension; stroke
disease cluster belonging to disease group metabolic (Genetic Association Database)
Genes: APOE

## alcoholism; opioid-related disorders; substance-related disorders
disease cluster belonging to disease group chemdependency (Genetic Association Database)
Genes: OPRL1, PNOC

## glaucoma, open-angle; hydrophthalmos
disease cluster belonging to disease group vision (Genetic Association Database)
Genes: ADRB2, CYP1B1

## aortic diseases; autoimmune diseases; chorea; choreatic disorders; myocarditis; rheumatic heart disease; streptococcal infections
disease cluster belonging to disease group cardiovascular (Genetic Association Database)
Genes: TNF

## carcinoma; carcinoma, squamous cell; gastrointestinal neoplasms
disease cluster belonging to disease group cancer (Genetic Association Database)
Genes: CBS, MTR

## purpura, thrombocytopenic, idiopathic
Genes: CD72, DNMT3B, HAVCR2

## arterial occlusive diseases; intermittent claudication; peripheral vascular diseases
disease cluster belonging to disease group cardiovascular (Genetic Association Database)
Genes: ACE

## hypersensitivity; nasal polyps
disease cluster belonging to disease group immune (Genetic Association Database)
Genes: ADRB2

## breast cancer; colorectal cancer
disease cluster belonging to disease group cancer (Genetic Association Database)
Genes: FGFR4, MUTYH

## anemia, sickle cell; hepatitis c
disease cluster belonging to disease group hematological (Genetic Association Database)
Genes: HLA-G

## alcoholism; diabetes mellitus type ii; diabetes mellitus, type 2; pancreatic neoplasm; pancreatic neoplasms
disease cluster belonging to disease group cancer (Genetic Association Database)
Genes: HLA-A, HLA-B, HLA-C

## late-onset stargardt disease
disease cluster belonging to disease group other (Genetic Association Database)
Genes: ABCA4

## factor vii antigen; factor vii coagulant activity
disease cluster belonging to disease group hematological (Genetic Association Database)
Genes: F7

## adenocarcinoma; carcinoma, pancreatic ductal; pancreatic neoplasm; pancreatic neoplasms
disease cluster belonging to disease group cancer (Genetic Association Database)
Genes: ERCC2

## diabetes mellitus, type 2; obesity, morbid
disease cluster belonging to disease group metabolic (Genetic Association Database)
Genes: ENPP1, MC2R, MC3R, MC4R, MC5R, POMC

## graves disease; graves' disease; hashimoto disease; hypothyroidism
disease cluster belonging to disease group immune (Genetic Association Database)
Genes: FOXP3

## myocardial infarction; ventricular fibrillation
disease cluster belonging to disease group cardiovascular (Genetic Association Database)
Genes: SCN5A, SELP, SELPLG, ZFHX3

## carcinoma, hepatocellular; hepatitis c; lcc - liver cell carcinoma; liver cirrhosis; liver neoplasms
disease cluster belonging to disease group cancer (Genetic Association Database)
Genes: TP53

## cardiovascular diseases; diabetes mellitus type ii; diabetes mellitus, type 2; inflammation
disease cluster belonging to disease group cardiovascular (Genetic Association Database)
Genes: HNF1A

## birth weight; cardiovascular diseases; metabolic syndrome x; thrombosis
disease cluster belonging to disease group cardiovascular (Genetic Association Database)
Genes: F2, F5, MTHFR

## carcinoma, papillary; thryoid nodules; thyroid neoplasm; thyroid neoplasms; thyroid nodule
disease cluster belonging to disease group cancer (Genetic Association Database)
Genes: BRAF

## pancreatitis, alcoholic; pancreatic cancer
disease cluster belonging to disease group cancer (Genetic Association Database)
Genes: UGT1A7

## abnormalities, multiple; heart defects, congenital; leopard syndrome; noonan syndrome; skin abnormalities
disease cluster belonging to disease group developmental (Genetic Association Database)
Genes: KRAS, MAP2K1, MAP2K2, PTPN11, RAF1, SOS1

## dna oxidation
disease cluster belonging to disease group unknown (Genetic Association Database)
Genes: MYH1

